# UTP20

Organism: Saccharomyces cerevisiae
Source: YeastEnrichr library PPI Hubs BioGRID 2018
Set type: interaction partners of the named gene

Genes (74):
BCK1 BFR2 BMS1 BUD20 BUD21 BUL2 CDC33 CMR1 DHH1 DIP2 ENP1 FAF1 GAR1 HHF1 HHT1 HHT2 HSC82 IMP4 ISW1 KRE33 KRR1 LSM1 MAK21 MMS22 MPP10
MRPL10 MRPL16 MRPL9 MRPS5 MSH2 MSH4 NAB2 NAN1 NOC4 NOP1 NOP14 NOP15 NOP4 NOP58 NOP6 PAB1 PRP43 PUF2 PUF3 PWP2 RAT1 RCL1 RDN37-1 RDN37-2 RRP12
RRP42 RRP45 RRP9 RVB1 SBP1 SNR17A SNR17B SNU114 SPT7 SUP45 TEF1 TMA46 UBC6 UTP10 UTP13 UTP20 UTP21 UTP22 UTP4 UTP6 UTP7 UTP8 UTP9 VAM6
